cellular response to corticosteroid stimulus
Macaca mulatta, Gene Ontology annotations

Any process that results in a change in state or activity of a cell (in terms of movement, secretion, enzyme production, gene expression, etc.) as a result of a corticosteroid hormone stimulus. A corticosteroid is a steroid hormone that is produced in the adrenal cortex. Corticosteroids are involved in a wide range of physiologic systems such as stress response, immune response and regulation of inflammation, carbohydrate metabolism, protein catabolism, blood electrolyte levels, and behavior. They include glucocorticoids and mineralocorticoids.

Identifier: GO:0071384
Parent terms: is a response to corticosteroid; is a cellular response to steroid hormone stimulus
Child terms with annotated genes: cellular response to glucocorticoid stimulus (17); cellular response to mineralocorticoid stimulus (1)
Aspect: biological process
Evidence codes: IEA electronic annotation; ISS sequence or structural similarity

Genes annotated directly (2):
- AKR1C1 (aldo-keto reductase family 1, member C1 (dihydrodiol dehydrogenase 1; 20-alpha (3-alpha)-hydroxysteroid dehydrogenase)): involved in, ISS
- LOC711440 (aldo-keto reductase family 1 member C3): involved in, IEA

Further genes annotated to more specific terms (18):
- ANXA1 (annexin A1)
- CASP9 (caspase 9)
- GPER1 (G protein-coupled estrogen receptor 1)
- GSK3B (glycogen synthase kinase 3 beta)
- HNRNPU (heterogeneous nuclear ribonucleoprotein U)
- KLF9 (KLF transcription factor 9)
- NEUROD1 (neuronal differentiation 1)
- NR3C1 (nuclear receptor subfamily 3 group C member 1)
- PCK1 (phosphoenolpyruvate carboxykinase 1)
- PCK2 (phosphoenolpyruvate carboxykinase 2, mitochondrial)
- REST (RE1 silencing transcription factor)
- SSTR2 (somatostatin receptor 2)
- SSTR4 (somatostatin receptor 4)
- SSTR5 (somatostatin receptor 5)
- TFAP4 (transcription factor AP-4)
- ZFP36 (ZFP36 ring finger protein)
- ZFP36L1 (ZFP36 ring finger protein like 1)
- ZFP36L2 (ZFP36 ring finger protein like 2)
